Gene list: PMC3108840 F7
Species: Homo sapiens
Database: Enrichr library PFOCR Pathways 2023
Study: PMC3108840
Set type: genes read from a pathway figure of a published paper
Resource: https://pfocr.wikipathways.org/

Genes (9):
- MAVS (mitochondrial antiviral signaling protein)
- POSTN (periostin)
- SLC14A2 (solute carrier family 14 member 2)
- JUP (junction plakoglobin)
- BSG (basigin (Ok blood group))
- PNN (pinin, desmosome associated protein)
- HACL2 (2-hydroxyacyl-CoA lyase 2)
- DCHS2 (dachsous cadherin-related 2)
- INA (internexin neuronal intermediate filament protein alpha)
